Organism: Homo sapiens
Source: Harmonizome dataset Pathway Commons Protein-Protein Interactions
Set type: interacting protein
Association: protein-protein associations from low-throughput or high-throughput protein-protein interaction data
Measurement: association by data aggregation

Genes (91):
ACTA1, ACTR1A, ACVR1, AKAP9, ALMS1, AURKAIP1, AURKB, BCAR1, BUB1B, CCP110, CDH1, CDK1, CDK5RAP2, CEP135, CEP152, CEP164, CEP192, CEP250, CEP290, CEP41, CEP43, CEP57, CEP63, CEP70, CEP72,
CEP76, CEP78, CETN2, CKAP5, CLASP1, CNTRL, CPAP, CSNK1D, CSNK1E, CTNNA1, CTNNB1, CTNND1, DCTN1, DCTN2, DCTN3, DYNC1H1, DYNC1I2, DYNLL1, EGLN2, EGLN3, GFI1B, GRB2, HAUS2, HNF4A, HSP90AA1,
JUP, LATS2, LCK, MAPRE1, NDE1, NEDD1, NEK2, NINL, ODF2, OFD1, PAFAH1B1, PCM1, PCNT, PLK1, PLK4, PPP2R1A, PRKACA, PRKAR2B, PRKCZ, PRMT5, RARA, RARG, RXRG, SDCCAG8, SFN,
SLC1A2, SNAI1, SQSTM1, SSNA1, TRAF6, TUBA1A, TUBA4A, TUBB, TUBB4A, TUBB4B, TUBG1, UBC, VHL, YWHAE, YWHAG, YWHAZ

Set: AJUBA
ajuba LIM protein.  (NCBI Entrez Gene Database, 84962)
Link: http://www.ncbi.nlm.nih.gov/gene/84962
